# 19204204-SupplementaryTable9

Organism: Homo sapiens
Source: Harmonizome dataset GeneSigDB Published Gene Signatures
Set type: PubMedID
Association: gene-PubMedID associations by PubMedID of publication reporting gene signature
Measurement: association by data aggregation

Genes (472):
ATP6V1B1, ARHGAP35, GSE1, USO1, HSF2, SLC11A2, PLAT, YPEL3, TCEAL1, ITPRIPL2, MRTFB, TMEM65, MPHOSPH6, SEC16A, AKR1C1, FKBP11, DXO, PTMS, CDH12, KCTD15, LARP6, ZFP36L2, POLR3E, SLC5A6, BMI1,
FMOD, FGFR4, B3GNT5, PPIF, ERI3, GLDC, ADRM1, CNTD1, MPND, TFAP2C, HSD17B4, YBX3, KDSR, CYFIP2, EBNA1BP2, CD59, PTP4A2, RB1CC1, NUDT15, CA2, PIR, PITPNA, KL, PPP1R15A, SLC16A2,
MB, COL6A3, SRSF6, UTP20, APH1B, ANP32E, S100A1, ANG, EPB41, CLP1, CPA3, PPP2CB, RANBP6, MEAF6, ELF3, PLAAT4, ARL2BP, GSTM2, AGTR1, GLUD1, POLR2F, SERINC1, ABLIM1, DSC2, KCNK1,
ADAM9, CEACAM6, IFRD1, CAMK2N1, CANX, RSF1, SEMA3C, ATP5IF1, AS3MT, FECH, SDHA, MCCC2, MX1, IGFBP2, QDPR, APPL2, ACTG2, TBPL1, MPC1, IGF1R, WWP1, S100A11, GSTP1, MYOF, LRRFIP1,
SNED1, CFAP69, SENP3, CTPS1, EFNB2, TNC, LPGAT1, COX6C, PEA15, C19orf53, PTPRN2, SNX13, NDP, PTPRK, AKR7A2, NRBF2, CBR1, CIT, HSPB8, IGFBP5, ENTPD6, KRT17, SLC4A3, ERBB2, ACAD11,
ANK3, ZMIZ1, PCSK7, CTSH, LOX, SLC7A6OS, CP, ST3GAL4, SMAD4, ADSL, CYP2A6, SLC3A2, GTF2H2, S100P, ACSL1, DIP2B, LMO7, PLOD1, TGFBR3, AGXT, MGST2, PON3, CDK6, H2BC21, CCL18,
SCRN1, CUL1, LIPH, CDKN2D, FAM222B, TWF1, C1orf198, BTG3, TFAP2B, ENPP5, KAT6A, PEX2, RPL32, MYH9, APBB2, PRKACB, LPCAT2, GYG1, PDGFRA, CCND1, ITPRID2, SPG7, ARMCX6, PIK3R1, CDH1,
MGST1, CDC42EP4, ITGB1BP1, MMP14, SLC49A3, RFC3, SVEP1, JMJD4, HSPBP1, COLEC12, CX3CL1, PLAAT3, CNIH4, CALU, IRS1, TAP1, STX5, PEMT, H1-0, ANKRD27, DNPH1, LAPTM4B, PDCD4, MCM3, SMDT1,
TMEM268, GGH, COPA, ECHDC2, SELENBP1, TM9SF2, NAT1, PRSS23, PIP5K1A, ACADVL, SORBS2, NLRP2, ZNF75D, MED24, FZD7, POSTN, ACOX2, FZD8, TCF12, PLK2, PREP, ASAH1, HOXB5, FMO5, CDH3,
HMGCS2, MTURN, ATP5MC1, FABP7, ATOSA, ZNF236, MT1X, GSTA4, MSX2, FZD1, KDELR2, SMARCE1, RAPGEF3, PLOD2, IGBP1, LIG3, RGS5, SCUBE2, FOXC1, CNN3, ACBD4, LRBA, GABRP, MLLT11, SGCE,
VCL, MAST4, EXT2, MED13L, ECHDC1, FLT1, ETFA, CITED2, TFF3, MTSS1, MUC1, CHI3L2, VGLL1, SLC44A2, SIAH2, ATP6V0B, FXYD3, TTYH3, UBE2QL1, GALNT10, SLC9A7, SHC2, CIB2, LTF, GARS1,
COQ8A, GSTT1, TRIM29, F11R, SERPINH1, PRAME, CRAT, C11ORF48, TUSC3, SLC20A2, CCNE1, MST1, IPPK, STAT6, KRT5, REPS2, STEAP2, RAB11FIP5, DGUOK, ESR1, ARPC5, PEBP1, THAP11, PLXNB1, NDUFAF8,
SIGMAR1, AMFR, FLNB, CAPN12, EIF4G3, CRABP1, RAB9A, MTMR6, MMP15, NQO1, MGRN1, PSMB10, MFGE8, DUSP16, MAP2K4, REEP5, FZD6, ACER3, FBP1, DIDO1, FAM110A, EPHX2, CLN5, PIEZO1, BST2,
STT3A, LAMC2, NFKBIZ, SCNN1A, NT5DC2, UBA1, LAD1, PLSCR1, ECE1, GSTM4, GNS, EPOR, TLK1, KDM4B, PAPSS2, TFPI2, SLPI, NPY1R, SLC39A6, HAPSTR1, ATP6V1G1, MT1G, UNG, SHROOM3, STK24,
POLR2C, HOXB6, S100A10, VAV3, GSTM3, NME4, PCSK1, NAIP, PTPRM, KRT13, HCFC1R1, CA11, POLR3H, AP2S1, MYO5B, MAFG, H1-2, STX7, INPP4B, DUSP4, IGLL1, BEX3, GNPNAT1, GRB7, CCK,
CISD1, KIT, DHRS7B, TLE3, COMMD4, MKNK2, RERG, RGL2, MBOAT2, LAMA5, BMP4, C4A, LGALS9, ADRA2A, RPL27A, FOXA3, ITM2C, GATA3, TMSB10, XBP1, ZNF532, GRIA2, RACK1, PRDX4, RPS23,
STK38, OS9, ANXA7, ANXA8L1, HEXIM1, CHGB, TCEA3, CLIP4, BTN3A3, CDC42BPA, NPNT, BMERB1, WNT5A, SAT1, MRI1, LMAN2L, YBX1, NRG1, PPP6C, CXCL1, ATOX1, CDK2AP1, FADD, DDB1, C18ORF21,
GRIA1, BLVRA, ODF2, DEGS1, GPI, ARFRP1, NPEPPS, FOXA1, PAM, PPM1H, RAD52, APOD, IFI6, ID4, HK1, PNPLA4, STOM, FLOT2, TRPS1, AQP3, NPAS2, GALNT3, CYB5A, TCN1, ACSS2,
SLC20A1, KLHL42, ALCAM, BEX2, RABEP1, BCAM, RALGPS1, RPL10, ACADSB, ALDH3A2, CFB, KDELR3, F2R, SLC40A1, TP53BP2, JADE2, CDC123, PDK3, ABCD3, ACSF2, SQLE, SPTAN1

Study: PMID:19204204
Link: http://genesigdb.org/genesigdb/signaturedetail.jsp?signatureId=19204204-SupplementaryTable9
